microRNA set: GO0001047 core promoter binding
Species: Mus musculus
Database: miEAA, miRWalk GO mature

microRNAs (22):
mmu-miR-146a-5p, mmu-miR-137-3p, mmu-miR-126a-5p, mmu-miR-425-5p, mmu-miR-181a-5p, mmu-let-7b-5p, mmu-miR-449a-5p, mmu-miR-126a-3p, mmu-miR-15a-5p, mmu-miR-17-5p, mmu-miR-155-5p, mmu-miR-124-3p, mmu-miR-223-3p, mmu-miR-26a-5p, mmu-miR-301b-3p, mmu-miR-196a-5p, mmu-miR-34a-5p, mmu-miR-132-3p, mmu-miR-214-3p, mmu-miR-30e-5p, mmu-mir-132, mmu-miR-335-5p
